pyrimidine ribonucleosides degradation II
Saccharomyces cerevisiae, YeastCyc, ConsensusPathDB

Genes (2):
CDD1, URH1
